Organism: Homo sapiens
Source: Orphanet rare diseases and associated genes

Associated genes (1):
- AIFM1 (apoptosis inducing factor mitochondria associated 1): disease-causing germline mutation(s), PMID:20362274

Disease: Severe X-linked mitochondrial encephalomyopathy
Severe X-linked mitochondrial encephalomyopathy is an extremely rare mitochondrial respiratory chain disease resulting in a neurodegenerative disorder characterized by psychomotor delay, hypotonia, areflexia, muscle weakness and wasting in the two patients reported to date.
Identifier: ORPHA:238329
Parent terms: is a Mitochondrial disorder due to a defect in mitochondrial protein synthesis; is a Neurometabolic disease; is a Rare syndromic intellectual disability without multiple congenital anomalies/dysmorphic syndrome
